Organism: Homo sapiens
Source: DISEASES (Jensen lab), knowledge channel; confidence from 1 to 5

Genes annotated directly (3):
- SAA1 (serum amyloid A1): confidence 3, AmyCo | confidence 4, AmyCo | confidence 5, MedlinePlus
- SAA2 (serum amyloid A2): confidence 3, AmyCo | confidence 4, AmyCo
- TTR (transthyretin): confidence 3, AmyCo

Genes annotated directly: confidence 5, MedlinePlus (116):
- ABCB1 (ATP binding cassette subfamily B member 1)
- AIRE
- ANKRD55 (ankyrin repeat domain 55)
- ATP2C1 (ATPase secretory pathway Ca2+ transporting 1)
- BANK1 (B cell scaffold protein with ankyrin repeats 1)
- BTNL2 (butyrophilin like 2)
- CARD14 (caspase recruitment domain family member 14)
- CARD9 (caspase recruitment domain family member 9)
- CCL2 (C-C motif chemokine ligand 2)
- CCN6 (cellular communication network factor 6)
- CCR5 (C-C motif chemokine receptor 5)
- CD19 (CD19 molecule)
- CD247 (CD247 molecule)
- CD40 (CD40 molecule)
- CD81 (CD81 molecule)
- CLEC16A (C-type lectin domain containing 16A)
- CRP (C-reactive protein)
- CYP27B1 (cytochrome P450 family 27 subfamily B member 1)
- DNASE1 (deoxyribonuclease 1)
- DNASE1L3 (deoxyribonuclease 1L3)
- ERAP1 (endoplasmic reticulum aminopeptidase 1)
- ERAP2 (endoplasmic reticulum aminopeptidase 2)
- ERBB3 (erb-b2 receptor tyrosine kinase 3)
- FAS (Fas cell surface death receptor)
- FLG (filaggrin)
- FOXP3 (forkhead box P3)
- HLA-A (major histocompatibility complex, class I, A)
- HLA-B (major histocompatibility complex, class I, B)
- HLA-C (major histocompatibility complex, class I, C)
- HLA-DMB (major histocompatibility complex, class II, DM beta)
- HLA-DPB1 (major histocompatibility complex, class II, DP beta 1)
- HLA-DQA1 (major histocompatibility complex, class II, DQ alpha 1)
- HLA-DQA2 (major histocompatibility complex, class II, DQ alpha 2)
- HLA-DQB1 (major histocompatibility complex, class II, DQ beta 1)
- HLA-DQB2 (major histocompatibility complex, class II, DQ beta 2)
- HLA-DRA (major histocompatibility complex, class II, DR alpha)
- HLA-DRB1 (major histocompatibility complex, class II, DR beta 1)
- HLA-DRB5 (major histocompatibility complex, class II, DR beta 5)
- HLA-G (major histocompatibility complex, class I, G)
- HNF1A (HNF1 homeobox A)
- HSPA1B (heat shock protein family A (Hsp70) member 1B)
- ICOS (inducible T cell costimulator)
- IFNG (interferon gamma)
- IKZF1 (IKAROS family zinc finger 1)
- IKZF4 (IKAROS family zinc finger 4)
- IL10RA (interleukin 10 receptor subunit alpha)
- IL10RB (interleukin 10 receptor subunit beta)
- IL12B (interleukin 12B)
- IL13 (interleukin 13)
- IL16 (interleukin 16)
- IL17A (interleukin 17A)
- IL1A (interleukin 1 alpha)
- IL1B (interleukin 1 beta)
- IL1R1 (interleukin 1 receptor type 1)
- IL1R2 (interleukin 1 receptor type 2)
- IL1RN (interleukin 1 receptor antagonist)
- IL2 (interleukin 2)
- IL21 (interleukin 21)
- IL23R (interleukin 23 receptor)
- IL27 (interleukin 27)
- IL2RA (interleukin 2 receptor subunit alpha)
- IL2RB (interleukin 2 receptor subunit beta)
- IL4 (interleukin 4)
- IL6 (interleukin 6)
- IL6R (interleukin 6 receptor)
- IL7R (interleukin 7 receptor)
- INS (insulin)
- ITPR3 (inositol 1,4,5-trisphosphate receptor type 3)
- KLRK1 (killer cell lectin like receptor K1)
- LACC1 (laccase domain multifunctional purine nucleosidase 1)
- LRBA (LPS responsive beige-like anchor protein)
- LTA (lymphotoxin alpha)
- MEFV (MEFV innate immunity regulator, pyrin)
- MICA (MHC class I polypeptide-related sequence A)
- MIF (macrophage migration inhibitory factor)
- MS4A1 (membrane spanning 4-domains A1)
- MTHFR (methylenetetrahydrofolate reductase)
- NCF2 (neutrophil cytosolic factor 2)
- NFKB1 (nuclear factor kappa B subunit 1)
- NFKB2 (nuclear factor kappa B subunit 2)
- NLRP1 (NLR family pyrin domain containing 1)
- NLRP3 (NLR family pyrin domain containing 3)
- NOS3 (nitric oxide synthase 3)
- NOTCH4 (notch receptor 4)
- OAS1 (2'-5'-oligoadenylate synthetase 1)
- PDCD1 (programmed cell death 1)
- PRDX5 (peroxiredoxin 5)
- PRKCD (protein kinase C delta)
- PTGER4 (prostaglandin E receptor 4)
- PTPN2 (protein tyrosine phosphatase non-receptor type 2)
- PTPN22 (protein tyrosine phosphatase non-receptor type 22)
- RAET1L (retinoic acid early transcript 1L)
- RIPK1 (receptor interacting serine/threonine kinase 1)
- RUNX1 (RUNX family transcription factor 1)
- SCGB3A2 (secretoglobin family 3A member 2)
- SLC11A1 (solute carrier family 11 member 1)
- SLC26A4 (solute carrier family 26 member 4)
- STAT3 (signal transducer and activator of transcription 3)
- STING1 (stimulator of interferon response cGAMP interactor 1)
- STX17 (syntaxin 17)
- SUMO4 (small ubiquitin like modifier 4)
- TG (thyroglobulin)
- TLR1 (toll like receptor 1)
- TNF (tumor necrosis factor)
- TNFAIP3 (TNF alpha induced protein 3)
- TNFRSF13B (TNF receptor superfamily member 13B)
- TNFRSF13C (TNF receptor superfamily member 13C)
- TNFRSF1A (TNF receptor superfamily member 1A)
- TRAF1 (TNF receptor associated factor 1)
- TRAF3IP2 (TRAF3 interacting protein 2)
- TSBP1 (testis expressed basic protein 1)
- TSHR (thyroid stimulating hormone receptor)
- TYK2 (tyrosine kinase 2)
- UBE2L3 (ubiquitin conjugating enzyme E2 L3)
- ULBP3 (UL16 binding protein 3)
- ZFP36L1 (ZFP36 like 1 zinc finger CCCH-type)

Genes annotated directly: confidence 5, MedlinePlus | confidence 4, UniProtKB-KW (13):
C4A, C4B, CR2, CTLA4, FCGR2B, IRF5, ITGAM, LTK, RASGRP1, STAT4, TLR5, TNFSF4, TREX1

Genes annotated directly: confidence 4, UniProtKB-KW (4):
MBP TLR7 XRCC5 XRCC6

Further genes annotated to more specific terms (32):
- ADAR (adenosine deaminase RNA specific)
- ADRB2 (adrenoceptor beta 2)
- ALDH1A2 (aldehyde dehydrogenase 1 family member A2)
- ASTN2 (astrotactin 2)
- BLK (BLK proto-oncogene, Src family tyrosine kinase)
- CASP10 (caspase 10)
- CISD2 (CDGSH iron sulfur domain 2)
- COL11A1 (collagen type XI alpha 1 chain)
- COMT (catechol-O-methyltransferase)
- DOT1L (DOT1 like histone lysine methyltransferase)
- FASLG (Fas ligand)
- GDF5 (growth differentiation factor 5)
- HTR2A (5-hydroxytryptamine receptor 2A)
- IFIH1 (interferon induced with helicase C domain 1)
- KRAS (KRas proto-oncogene, GTPase)
- LSM11 (LSM11, U7 small nuclear RNA associated)
- MAGT1 (magnesium transporter 1)
- MCF2L (MCF.2 cell line derived transforming sequence like)
- NCOA3 (nuclear receptor coactivator 3)
- NRAS (NRAS proto-oncogene, GTPase)
- OTULIN (OTU deubiquitinase with linear linkage specificity)
- PIK3CD (phosphatidylinositol-4,5-bisphosphate 3-kinase catalytic subunit delta)
- POLG (DNA polymerase gamma, catalytic subunit)
- RNASEH2A (ribonuclease H2 subunit A)
- RNASEH2B (ribonuclease H2 subunit B)
- RNASEH2C (ribonuclease H2 subunit C)
- SAMHD1 (SAM and HD domain containing deoxynucleoside triphosphate triphosphohydrolase 1)
- SLC6A4 (solute carrier family 6 member 4)
- TAAR1 (trace amine associated receptor 1)
- U7
- UBA1 (ubiquitin like modifier activating enzyme 1)
- WFS1 (wolframin ER transmembrane glycoprotein)

Term: autoimmune disease
An immune system disease that is an overactive immune response of the body against substances and tissues normally present in the body resulting from an abnormal functioning of the immune system that results in the production of antibodies or T cell directed against the host tissues.
Identifier: DOID:417
Synonyms: autoimmune diseases; autoimmune hypersensitivity disease; hypersensitivity reaction type II disease
Parent terms: is a immune system disease
Child terms with annotated genes: autoimmune disease of endocrine system (22); autoimmune disease of exocrine system (1); autoimmune disease of gastrointestinal tract (8); autoimmune disease of musculoskeletal system (118); autoimmune disease of blood (1); autoimmune disease of cardiovascular system (4); X-linked immunodeficiency with magnesium defect, Epstein-Barr virus infection, and neoplasia (1); VEXAS syndrome (1); CINCA syndrome (3); immune dysregulation-polyendocrinopathy-enteropathy-X-linked syndrome (1); autoimmune disease of the nervous system (17); autoimmune lymphoproliferative syndrome (9); Anti-Neutrophil Cytoplasmic Antibody-Associated Vasculitis (1)
